Organism: Homo sapiens
Source: Harmonizome dataset DisGeNET Gene-Phenotype Associations
Set type: phenotype
Association: gene-phenotype associations curated from genetic association studies
Measurement: genetic association by data aggregation from genome-wide association and other genetic association studies

Genes (15):
KCTD17, MAPT, GABRG2, KCNC1, NOP56, TOR1A, GABRB3, KCTD7, JRK, GABRA1, SLC2A1, SGCE, SCN8A, DRD2, CACNA1H

Gene set: Limb Myoclonus
Link: https://www.disgenet.org/browser/0/1/0/C4477055
